microRNA set: negative regulation of T-helper 2 cell differentiation (GO:0045629)
Species: Mus musculus
Database: miEAA, GO Annotations indirect mature

microRNAs (15):
- mmu-miR-127-3p
- mmu-miR-128-3p
- mmu-miR-130a-3p
- mmu-miR-130b-3p
- mmu-miR-205-5p
- mmu-miR-223-3p
- mmu-miR-26a-5p
- mmu-miR-301a-3p
- mmu-miR-3084-3p
- mmu-miR-34a-5p
- mmu-miR-34b-5p
- mmu-miR-34c-5p
- mmu-miR-5135
- mmu-miR-712-5p
- mmu-miR-9-5p
